Gene list: switching
Species: Homo sapiens
Database: Harmonizome dataset GeneRIF Biological Term Annotations
Set type: biological term
Association: gene-biological term associations from literature-supported statements describing functions of genes
Measurement: association by literature curation

Genes (144):
- ABCB1 (ATP binding cassette subfamily B member 1)
- ACO1 (aconitase 1)
- ACTA2 (actin alpha 2, smooth muscle)
- ADRA2A (adrenoceptor alpha 2A)
- ADRB2 (adrenoceptor beta 2)
- AICDA (activation induced cytidine deaminase)
- AIF1 (allograft inflammatory factor 1)
- ALOX15 (arachidonate 15-lipoxygenase)
- AMFR (autocrine motility factor receptor)
- ANPEP (alanyl aminopeptidase, membrane)
- APOA1 (apolipoprotein A1)
- APP (amyloid beta precursor protein)
- ATR (ATR checkpoint kinase)
- BACE1 (beta-secretase 1)
- BCL11A (BCL11 transcription factor A)
- BIRC2 (baculoviral IAP repeat containing 2)
- BIRC5 (baculoviral IAP repeat containing 5)
- BLM (BLM RecQ like helicase)
- CASR (calcium sensing receptor)
- CCR5 (C-C motif chemokine receptor 5)
- CD46 (CD46 molecule)
- CDC37 (cell division cycle 37, HSP90 cochaperone)
- CDCP1 (CUB domain containing protein 1)
- CDH1 (cadherin 1)
- CDH2 (cadherin 2)
- CDH3 (cadherin 3)
- CDKN1A (cyclin dependent kinase inhibitor 1A)
- CEBPB (CCAAT enhancer binding protein beta)
- CENPO (centromere protein O)
- CENPP (centromere protein P)
- CENPQ (centromere protein Q)
- CENPU (centromere protein U)
- CIDEA (cell death inducing DFFA like effector a)
- CREG1 (cellular repressor of E1A stimulated genes 1)
- CSNK2A1 (casein kinase 2 alpha 1)
- CTLA4 (cytotoxic T-lymphocyte associated protein 4)
- CTNND1 (catenin delta 1)
- CX3CL1 (C-X3-C motif chemokine ligand 1)
- CXCR4 (C-X-C motif chemokine receptor 4)
- DNMT1 (DNA methyltransferase 1)
- DSG2 (desmoglein 2)
- DSG3 (desmoglein 3)
- DST (dystonin)
- EPHB4 (EPH receptor B4)
- ERBB2 (erb-b2 receptor tyrosine kinase 2)
- ETF1 (eukaryotic translation termination factor 1)
- EXOC7 (exocyst complex component 7)
- FCER2 (Fc epsilon receptor II)
- GABRG1 (gamma-aminobutyric acid type A receptor subunit gamma1)
- GABRG2 (gamma-aminobutyric acid type A receptor subunit gamma2)
- GATA1 (GATA binding protein 1)
- GDI1 (GDP dissociation inhibitor 1)
- GNRH1 (gonadotropin releasing hormone 1)
- HBA2 (hemoglobin subunit alpha 2)
- HBB (hemoglobin subunit beta)
- HBG1 (hemoglobin subunit gamma 1)
- HLA-DRB1 (major histocompatibility complex, class II, DR beta 1)
- HMGA1 (high mobility group AT-hook 1)
- HNF4A (hepatocyte nuclear factor 4 alpha)
- HNRNPA1 (heterogeneous nuclear ribonucleoprotein A1)
- HOXC4 (homeobox C4)
- IFNA2 (interferon alpha 2)
- IGF1 (insulin like growth factor 1)
- IGF2R (insulin like growth factor 2 receptor)
- IGFBP5 (insulin like growth factor binding protein 5)
- IKZF1 (IKAROS family zinc finger 1)
- IL21 (interleukin 21)
- IL6 (interleukin 6)
- ITGA3 (integrin subunit alpha 3)
- ITGAV (integrin subunit alpha V)
- ITGB1 (integrin subunit beta 1)
- ITGB3BP (integrin subunit beta 3 binding protein)
- KCNA2 (potassium voltage-gated channel subfamily A member 2)
- KCNH2 (potassium voltage-gated channel subfamily H member 2)
- KCNJ11 (potassium inwardly rectifying channel subfamily J member 11)
- KDR (kinase insert domain receptor)
- KIR2DS1 (killer cell immunoglobulin like receptor, two Ig domains and short cytoplasmic tail 1)
- KITLG (KIT ligand)
- KLF1 (KLF transcription factor 1)
- LEF1 (lymphoid enhancer binding factor 1)
- LMX1A (LIM homeobox transcription factor 1 alpha)
- LPAR1 (lysophosphatidic acid receptor 1)
- LPAR2 (lysophosphatidic acid receptor 2)
- LPAR3 (lysophosphatidic acid receptor 3)
- MAPK8 (mitogen-activated protein kinase 8)
- MC4R (melanocortin 4 receptor)
- MECP2 (methyl-CpG binding protein 2)
- MET (MET proto-oncogene, receptor tyrosine kinase)
- MIR221 (microRNA 221)
- MIR222 (microRNA 222)
- MTHFR (methylenetetrahydrofolate reductase)
- MYO7A (myosin VIIA)
- NFKB1 (nuclear factor kappa B subunit 1)
- NFYA (nuclear transcription factor Y subunit alpha)
- NKX2-2 (NK2 homeobox 2)
- NOS1 (nitric oxide synthase 1)
- NOX1 (NADPH oxidase 1)
- OLIG2 (oligodendrocyte transcription factor 2)
- PCNA (proliferating cell nuclear antigen)
- PDE4D (phosphodiesterase 4D)
- PFKFB2 (6-phosphofructo-2-kinase/fructose-2,6-biphosphatase 2)
- PHOX2B (paired like homeobox 2B)
- PKLR (pyruvate kinase L/R)
- POLH (DNA polymerase eta)
- POU2F1 (POU class 2 homeobox 1)
- PPP2CA (protein phosphatase 2 catalytic subunit alpha)
- PRKAR1A (protein kinase cAMP-dependent type I regulatory subunit alpha)
- PRKAR2A (protein kinase cAMP-dependent type II regulatory subunit alpha)
- PTGS2 (prostaglandin-endoperoxide synthase 2)
- PTHLH (parathyroid hormone like hormone)
- PTK2 (protein tyrosine kinase 2)
- RNU1-1 (RNA, U1 small nuclear 1)
- RPA1 (replication protein A1)
- RXFP1 (relaxin family peptide receptor 1)
- SAMHD1 (SAM and HD domain containing deoxynucleoside triphosphate triphosphohydrolase 1)
- SH2D1A (SH2 domain containing 1A)
- SHARPIN (SHANK associated RH domain interactor)
- SLAMF1 (signaling lymphocytic activation molecule family member 1)
- SLAMF6 (SLAM family member 6)
- SLC4A4 (solute carrier family 4 member 4)
- SLC4A7 (solute carrier family 4 member 7)
- SLCO1B1 (solute carrier organic anion transporter family member 1B1)
- SMARCA2 (SWI/SNF related BAF chromatin remodeling complex subunit ATPase 2)
- SMARCA4 (SWI/SNF related BAF chromatin remodeling complex subunit ATPase 4)
- SRC (SRC proto-oncogene, non-receptor tyrosine kinase)
- TBX21 (T-box transcription factor 21)
- TCF7L2 (transcription factor 7 like 2)
- TESC (tescalcin)
- TGFB1 (transforming growth factor beta 1)
- TGM2 (transglutaminase 2)
- THBS1 (thrombospondin 1)
- TLR3 (toll like receptor 3)
- TNF (tumor necrosis factor)
- TNFRSF13C (TNF receptor superfamily member 13C)
- TNFSF13 (TNF superfamily member 13)
- TNFSF13B (TNF superfamily member 13b)
- TPM2 (tropomyosin 2)
- TSHR (thyroid stimulating hormone receptor)
- TSLP (thymic stromal lymphopoietin)
- TXNIP (thioredoxin interacting protein)
- UBC (ubiquitin C)
- UNG (uracil DNA glycosylase)
- VASP (vasodilator stimulated phosphoprotein)
- WTAP (WT1 associated protein)
